T helper 2(Th2) cell, Peripheral blood
Homo sapiens, CellMarker 2.0

Cell Ontology: CL:0000546
Papers: Flow Cytometric-Based Analysis of Defects in Lymphocyte Differentiation and Function Due to Inborn Errors of Immunity. Frontiers in immunology 2019 (PMID 31552044) | Mapping systemic lupus erythematosus heterogeneity at the single-cell level. Nature immunology 2020 (PMID 32747814) | Single Cell Analysis of Blood Mononuclear Cells Stimulated Through Either LPS or Anti-CD3 and Anti-CD28. Frontiers in immunology 2021 (PMID 33815388)
Tissue: Peripheral blood
Condition: normal

Marker genes (6):
- CCR6 (C-C motif chemokine receptor 6): experiment (PMID 32747814)
- CD4 (CD4 molecule): experiment (PMID 31552044)
- GATA3 (GATA binding protein 3): experiment (PMID 32747814)
- CCR4 (C-C motif chemokine receptor 4): experiment (PMID 33815388)
- CD3: experiment (PMID 31552044)
- CCR3 (C-C motif chemokine receptor 3): experiment (PMID 33815388)
